trypanosomiasis
Rattus norvegicus, Alliance of Genome Resources disease annotations

A parasitic protozoa infectious disease that involves infection caused by parasitic protozoan of the genus Trypanosoma in animals and humans.

Identifier: DOID:10113
Synonyms: Trypanosomiases
Parent terms: is a parasitic protozoa infectious disease; is a Euglenozoa Infections
Child terms with annotated genes: sleeping sickness (5); Chagas disease (12)
Evidence codes: IEP expression pattern

Associated genes (4):
- Bche (butyrylcholinesterase): marker, IEP PMID:20138875
- A2m (alpha-2-macroglobulin): marker, IEP PMID:17722867
- Ada (adenosine deaminase): marker, IEP PMID:20809996
- Il4 (interleukin 4): marker, IEP PMID:24731531

Further genes annotated to more specific terms (17):
- Soat1 (sterol O-acyltransferase 1)
- Ccl5 (C-C motif chemokine ligand 5)
- Ccl3 (C-C motif chemokine ligand 3)
- Hspa4 (heat shock protein family A (Hsp70) member 4)
- Fos (Fos proto-oncogene, AP-1 transcription factor subunit)
- Nos2 (nitric oxide synthase 2)
- Chrm2 (cholinergic receptor, muscarinic 2)
- F2 (coagulation factor II, thrombin)
- RT1-Db1 (RT1 class II, locus Db1)
- RT1-Db2 (RT1 class II, locus Db2)
- Ccl2 (C-C motif chemokine ligand 2)
- Vim (vimentin)
- Prg2 (proteoglycan 2, pro eosinophil major basic protein)
- Pigb (phosphatidylinositol glycan anchor biosynthesis, class B)
- Pmch (pro-melanin-concentrating hormone)
- Ifng (interferon gamma)
- Hcrt (hypocretin neuropeptide precursor)
